GO term: ADP biosynthetic process
Species: Dictyostelium discoideum
Database: Gene Ontology annotations
Description: The chemical reactions and pathways resulting in the formation of ADP, adenosine 5'-diphosphate.
Identifier: GO:0006172
Synonyms: ADP anabolism; ADP biosynthesis; ADP formation; ADP synthesis
Parent terms: is a purine ribonucleotide biosynthetic process; is a purine ribonucleoside diphosphate biosynthetic process; is a ADP metabolic process
Aspect: biological process
Evidence codes: IBA biological aspect of ancestor; IEA electronic annotation

Genes annotated directly (1):
- adkA (adenylate kinase): involved in, IEA; IBA
